Gene list: protein targeting (GO:0006605)
Species: Caenorhabditis elegans
Database: WormEnrichr library Coexpression Predicted GO Biological Process 2018
Set type: genes predicted for the term from their co-expression with genes already linked to it

Genes (78):
acl-11, air-1, arv-1, ate-1, atg-5, bath-41, blos-4, brc-1, C33A11.2, C56E6.2, ccz-1, ced-4, cfap-20, cfim-1, cic-1, cks-1, cni-1, daf-18, dscc-1, dvc-1, ekl-4, emg-1, F54E7.9, frh-1, gfl-1,
hlh-14, hpl-1, idi-1, josd-1, let-49, let-607, lig-4, lsm-3, ltah-1.1, mag-1, mbk-2, mdt-10, mdt-18, mdt-20, mif-3, mrg-1, mvb-12, mxl-1, nfyb-1, nxt-1, nyn-2, pal-1, pen-2, pig-1, prx-14,
rnf-121, rnf-5, rnp-1, rpn-7, rsp-4, sam-4, sao-1, sec-12, seld-1, snpn-1, sorf-1, swt-4, T03F1.12, taf-13, tbp-1, tdpt-1, tram-1, trpp-3, ubh-2, unc-61, usp-46, vhl-1, W09G3.8, wdr-20, Y54G11A.9,
Y57G11C.33, zipt-11, ztf-8
